# cellular response to misfolded protein (GO:0071218)

Organism: Caenorhabditis elegans
Source: WormEnrichr library GO Biological Process GeneRIF Predicted zscore
Set type: genes predicted for the term from their co-expression with genes already linked to it

Genes (200):
scl-3, pqn-25, gpa-3, frm-10, phat-8, flp-28, mrpl-22, aat-5, npr-28, flp-17, ckr-2, F21D12.3, flp-11, M04D8.7, dct-15, cah-3, dop-2, flp-3, got-2.2, nhr-120, mspn-1, T09B9.3, flp-24, osgn-1, C04E6.7,
rab-39, Y70G10A.3, egl-21, nlp-71, daf-4, flp-7, nhr-105, paqr-1, pgal-1, cha-1, F25B4.7, flp-15, sup-1, nssp-61, F40H3.1, kcnl-1, W01A11.7, lgc-50, nssp-70, C02B8.12, flp-13, ric-7, prdx-2, flp-18, ran-4,
sbt-1, flp-4, mef-2, F20A1.4, pas-2, F26A3.4, B0294.1, nlp-13, txt-19, F32B5.6, R02F11.2, rpia-1, nlp-18, ins-4, flp-2, pdf-1, C03A3.2, K02F2.5, snt-4, nssp-45, DH11.5, nhr-40, Y69A2AR.22, ndnf-1, let-756,
R13H7.2, unc-108, drn-1, C50C3.5, F37A8.5, unc-94, F22F1.3, fbxl-1, F40F8.4, flp-19, glb-13, T07F12.4, nssp-64, abts-3, ncx-4, deg-3, dop-5, frpr-5, F58H1.7, W05F2.7, pde-3, nhr-138, ZK652.8, pde-4, pghm-1,
snet-1, xbx-5, aexr-3, unk-1, nssp-52, T22F7.4, xbx-9, exos-4.1, daf-5, nssp-80, mec-18, nlp-14, hlh-11, flp-9, flp-8, capa-1, F15A4.5, pdhk-2, ceh-23, K09E4.4, kin-1, VM106R.1, srlf-33, seb-3, arrd-14,
Y105C5A.15, alh-5, glb-24, C34B4.2, nlp-99, faxc-2, Y15E3A.4, flp-14, K02D10.1, flp-6, nlp-80, F16C3.1, T27A10.2, F41G3.10, sir-2.2, mop-25.1, T05H10.8, lite-1, famh-136, pho-4, ZK673.2, dmsr-1, F35B12.9, frpr-2, pde-1,
nspc-17, nhr-4, nlp-3, idpp-16, camt-1, flp-12, ZC443.4, ZC581.9, Y106G6H.8, K09E9.4, sfxn-1.5, nep-11, pdfr-1, abhd-3.1, dbd-17, ilcr-1, cex-2, nlp-1, F02C12.2, F28C1.3, mstr-1, R102.2, ZK470.2, pigq-1, F38B2.2,
trk-1, T12A7.2, ubc-13, clh-2, cpx-2, nlp-47, marb-1, droe-4, C34C12.8, nssp-2, nlp-8, R13H4.5, arrd-18, nssp-10, mboa-2, srsy-2, snt-5, upp-1, wdr-23, ncs-2, ipla-6, klu-2, cal-4, F28B3.6, pdf-2
